Compound: tirabrutinib hydrochloride
Species: Homo sapiens
Database: DrugCentral

Targets (8):
- BLK (BLK proto-oncogene, Src family tyrosine kinase): inhibitor; pIC50 6.52; kinase
- BMX (BMX non-receptor tyrosine kinase): inhibitor; pIC50 8.22; kinase
- BTK (Bruton tyrosine kinase): inhibitor; mechanism of action; pIC50 8.17; kinase
- ERBB2 (erb-b2 receptor tyrosine kinase 2): pKd 6.21; kinase
- ERBB4 (erb-b2 receptor tyrosine kinase 4): inhibitor; pIC50 7.11; kinase
- LCK (LCK proto-oncogene, Src family tyrosine kinase): pIC50 6.43; kinase
- TEC (tec protein tyrosine kinase): inhibitor; pIC50 7.32; kinase
- TXK (TXK tyrosine kinase): inhibitor; pIC50 7.04; kinase
